Organism: Homo sapiens
Source: Human Protein Atlas

Genes (208):
RPH3A, NAP1L5, NRXN1, TCEA2, SIPA1L1, MAPRE3, GDPD1, SYNGR3, LMTK3, CKLF-CMTM1, ELAVL4, ENTPD6, NETO2, KIAA0319, ADGRB2, INPP4A, HAPLN4, PRDM12, SEPTIN3, CAMKK1, CARMIL2, ATXN7L3, EIPR1, DLGAP1, KIAA0513,
ENTPD2, SEPTIN5, XKR4, CEND1, ASPNAT, AGAP3, TTC9B, TMEM121B, PAK6, APC2, PRKAR1B, HRH3, DNAJC5, PI4KA, LINC02210-CRHR1, DEAF1, KCNIP4, ATMIN, TTBK1, FBXL18, MAPK8IP2, GABRG2, NKRF, NYAP1, OPRL1,
TUBB2A, SLC9A6, GDAP1L1, RIMS3, DUSP8, CALHM1, GNG3, ADGRB3, MAGEE1, FRRS1L, ENSG00000258674, GABBR2, STX6, TIAM2, PABPC1L2B, RNF175, LRRC4, MAP3K10, PPP1R9B, MAP2K4, VSNL1, RAB6A, RGS7, ACOT7, BRINP3,
KCNH1, AASDHPPT, CCDC184, KATNB1, FOXD4L6, BTBD17, SV2A, RAB3A, SYT13, SYNPR, TMEM74B, DOC2A, LMTK2, ZNF534, SEZ6L, BEX1, PDZD4, MZT1, SCN1A, MAPT, FAM217B, CALM1, CHD5, CASKIN1, BRSK1,
PHYHIP, PIANP, MARCKS, DRAXIN, SIRPA, HPCAL4, EHD3, C2CD2L, CDH10, EPHA10, STX1A, DPP6, B3GNT4, PRKACB, MGAT3, JPH3, TMEM59L, PPP1R16B, UBQLN2, MLLT11, FBXO41, DAGLA, OLFM3, OCM, FSTL4,
PABPC1L2A, PACSIN1, SPRN, PDXP, CPLX1, TCEAL5, SHANK1, KIF3C, JPH4, GNG2, PAK1, R3HDM1, PRMT8, FAIM2, APBA1, C3orf80, ARHGAP44, SULT4A1, GDA, CLEC2L, BRINP1, NUDT17, CA11, MYT1L, GABBR1,
GRIN1, MEGF8, LYSMD2, DNM1, SYN1, SCN3A, CALM3, AGAP2, CELF5, ABHD8, SVOP, GPM6A, RFK, GRIN2A, RELL2, EFR3B, ASIC2, SLC6A17, SOHLH1, FAM171A2, FSD1, RCOR2, TSPAN7, ASIC1, ST8SIA3,
NSF, INPP5F, CDK5R1, GAP43, YWHAB, ORAI2, GRM2, CACNG7, TAGLN3, CNNM1, DLEU7, PPP1R16A, CACNA1I, PTPRN, UBE2V2, STMN3, RASGEF1A, SCN2B, PRKCG, CELF4, TUBB3, KCNQ2, GP1BB, FBLL1, SRPK2,
HS3ST4, ELAVL2, FNDC9, NEUROG2, RUNDC3A, C1QL3, PPP3CA, TNIK

Gene class: Tissue expression cluster 10: Brain - Synaptic signal transduction
